hsa-miR-642a-3p
Homo sapiens, DIANA-TarBase v9

Targets supported by HITS-CLIP (35):
LOXL2 FOXP1 NFATC3 DYNC1H1 MARCKSL1 SETD2 OSGIN2 MARCHF7 B2M PDZD2 CPSF6 PPP4R2 EGR1 ELF1 AACS COL3A1 ENSG00000285708 SHLD2 DLG1 PTPRN KLK1 LOC128125822 TENT5C CCPG1 KIAA0513
BTBD10 CALM1 SIK2 UBAP2L BICRAL SHROOM3 GANAB GJA1 PTP4A1 SPATA13

Targets supported by HITS-CLIP, PAR-CLIP (1):
CDKN1A

Targets supported by PAR-CLIP (88):
NCS1, RIOK3, TMED4, TAF4B, NUP58, DPP8, FBXL3, SNRK, CSTF1, PRPF8, SPTY2D1, ZNF579, S1PR1, IRF1, TM7SF3, B3GNT7, PCBP1, H3C7, TWF1, GRINA, LILRB1, MET, YWHAZ, DYNLL2, MAPK6,
RMND5A, RELT, AKAP11, KDM5B, ANP32E, ZEB1, HMCES, LCOR, PAICS, FNBP4, ERMAP, MORF4L2, BAG5, CRK, SPPL2A, OXR1, CBLL1, MAP3K5, MANF, BNIP3, IREB2, DAZAP1, MTMR9, CCNI, SUZ12,
CBL, CCP110, ATF7IP, BCL11A, MTPN, EIF4G1, RSL1D1, NUMB, WIZ, PNPO, VPS26C, BTRC, TPR, GRK3, AKAP13, ZBTB34, ICOSLG, MTCL2, PHACTR4, VIRMA, SQLE, KLF9, SOCS6, PPP1R21, VPS36,
ATP6V0A1, BRMS1L, ITGA4, CDCA4, CHD9, IQUB, CDK6, MARK2, SEC22C, UAP1L1, PTBP3, N4BP2L1, SH3PXD2A
